GO term: synaptic vesicle coating
Species: Homo sapiens
Database: Gene Ontology annotations
Description: The formation of clathrin coated pits in the presynaptic membrane endocytic zone, triggered by the presence of high concentrations of synaptic vesicle components. This process leads to, but does not include budding of the membrane to form new vesicles.
Identifier: GO:0016183
Parent terms: is a vesicle coat assembly; part of synaptic vesicle budding from presynaptic endocytic zone membrane
Aspect: biological process
Evidence codes: NAS non-traceable author statement

Genes annotated directly (5):
- AP3B2 (adaptor related protein complex 3 subunit beta 2): involved in, NAS PMID:15537701
- AP3S1 (adaptor related protein complex 3 subunit sigma 1): involved in, NAS PMID:15537701
- AP3M2 (adaptor related protein complex 3 subunit mu 2): involved in, NAS PMID:15537701
- AP3S2 (adaptor related protein complex 3 subunit sigma 2): involved in, NAS PMID:15537701
- AP3D1 (adaptor related protein complex 3 subunit delta 1): involved in, NAS PMID:15537701

Complexes and other annotated entities (2):
- Neuronal AP-3 Adaptor complex, sigma3a variant: involved in, NAS PMID:15537701
- Neuronal AP-3 Adaptor complex, sigma3b variant: involved in, NAS PMID:15537701
